Factor XIII, A Subunit, Deficiency Of
Homo sapiens, Rat Genome Database disease ontology annotations

An autosomal recessive hematologic disorder characterized by increased bleeding and poor wound healing.

Identifier: DOID:9005854
Synonyms: F13A1-RELATED DISORDER; FACTOR XIII SUBUNIT A DEFICIENCY
Parent terms: is a factor XIII deficiency
Evidence codes: EXP inferred from experiment; IAGP association of genotype and phenotype

Genes annotated directly (1):
- F13A1 (coagulation factor XIII A chain): EXP from CTD; IAGP from ClinVar; IAGP from OMIM; 12 more
